organelle membrane contact site
Danio rerio, Gene Ontology annotations

A zone of apposition between the membranes of an organelle with another membrane, either another membrane of the same organelle, a membrane of another organelle, or the plasma membrane. Membrane contact sites (MCSs) are structured by bridging complexes. They are specialized for communication, including the efficient traffic of small molecules such as Ca2+ ions and lipids, as well as enzyme-substrate interactions.

Identifier: GO:0044232
Synonyms: MCS
Parent terms: is a cellular anatomical structure; part of organelle
Child terms with annotated genes: mitochondria-associated endoplasmic reticulum membrane contact site (6); mitochondrial crista junction (1); endoplasmic reticulum-plasma membrane contact site (3); endoplasmic reticulum-trans-Golgi network membrane contact site (3); endoplasmic reticulum-endolysosomal membrane contact site (2)
Aspect: cellular component
Evidence codes: IBA biological aspect of ancestor; IEA electronic annotation; ISS sequence or structural similarity

Genes annotated directly (2):
- gramd2aa (GRAM domain containing 2Aa): is active in, IBA
- stard3 (StAR related lipid transfer domain containing 3): located in, ISS

Genes annotated directly: located in, IEA (4):
gramd1a, gramd1ba, gramd1bb, gramd1c

Further genes annotated to more specific terms (14):
mospd2 tmem41b sacm1la osbpl10a pdzd8 tmx2a mboat7 psen2 osbpl11 sacm1lb micos13 osbpl10b tmx2b saraf
